Organism: Xenopus tropicalis
Source: Alliance of Genome Resources disease annotations
Evidence codes: IEA electronic annotation

Associated genes (1):
- lrp2 (LDL receptor related protein 2): implicated via orthology, IEA based on LRP2 (Hsa), Lrp2 (Mmu)

Disease: Donnai-Barrow syndrome
A syndrome that is characterized by facial and ocular abnormalities, sensorineural hearing loss, agenesis of the corpus callosum, variable intellectual disability, and proteinuria that has material basis in homozygous or compound heterozygous mutation in the LDL receptor related protein 2 gene (LRP2) on chromosome 2q31.
Identifier: DOID:0090144
Synonyms: DBS-FOAR syndrome; diaphragmatic hernia, exomphalos, absent corpus callosum, hypertelorism, myopia, and sensorineural deafness; diaphragmatic hernia, exomphalos, absent corpus callosum, hypertelorism, myopia, sensorineural deafness, and proteinuria; diaphragmatic hernia-exomphalos-corpus callosum agenesis; diaphragmatic hernia-exomphalos-hypertelorism syndrome; diaphragmatic hernia-hypertelorism-myopia-deafness syndrome
Parent terms: is a autosomal recessive disease; is a sensorineural hearing loss; is a myopia; is a syndrome; is a congenital diaphragmatic hernia; is a renal tubular transport disease; is a proteinuria; is a Agenesis of Corpus Callosum
